Organism: Homo sapiens
Source: Enrichr library GeDiPNet 2023
Set type: genes associated with a disease
Resource: http://gedipnet.bicnirrh.res.in/

Genes (21):
DDX6, PUS7, ACTL6A, RLIM, PSMD12, ZMIZ1, FBXW11, BCORL1, MYT1L, DOCK3, BPTF, ACTL6B, SVBP, TCF20, TRAPPC4, TANC2, MED13, TRMT1, WDFY3, KMT2E, NTNG1

Gene set: Syndromic Mental Retardation
